Disease: SPLIT-HAND/FOOT MALFORMATION 4
Species: Homo sapiens
Database: DisGeNET, all sources
UMLS: C1854442
Class: Disease or Syndrome

Score 0.3 or more (1):
TP63

Score below 0.1, mostly text-mined (5):
EEC1 RPE65 UVRAG CKAP4 CDKN1C
